# Short distal phalanx of toe

Organism: Homo sapiens
Source: Human Phenotype Ontology gene annotations

Short distance from the end of the toe to the most distal interphalangeal crease or distal interphalangeal joint flexion point, i.e., abnormally short distal phalanx of toe.

Genes with this phenotype in their diseases (6):
- HOXA13 (homeobox A13): hand-foot-genital syndrome (OMIM:140000, 1/1)
- PIGF (phosphatidylinositol glycan anchor biosynthesis class F): onychodystrophy, osteodystrophy, impaired intellectual development, and seizures syndrome (OMIM:619356, 1/2)
- KCNH1 (potassium voltage-gated channel subfamily H member 1): Zimmermann-Laband syndrome 1 (OMIM:135500, 3/5)
- ARSL (arylsulfatase L): Brachytelephalangic chondrodysplasia punctata (ORPHA:79345, frequent)
- TRPV4 (transient receptor potential cation channel subfamily V member 4): Digital Arthropathy-Brachydactyly, Familial (OMIM:606835)
- NOG (noggin): Brachydactyly type B2 (ORPHA:140908, very frequent)

Further genes annotated to more specific terms (2):
VAC14, FIG4

Identifier: HP:0001857
Synonyms: Hypoplastic distal phalanges of feet; Short outermost bone of toe
Parent terms: is a Shortening of all phalanges of the toes; is a Aplasia/Hypoplasia of the distal phalanges of the toes
Child terms with annotated genes: Shortening of all distal phalanges of the toes (3)
